UST
Homo sapiens, miEAA, NPInter mature

microRNAs (37):
hsa-miR-103a-2-5p hsa-miR-1248 hsa-miR-1297 hsa-miR-130b-3p hsa-miR-140-3p hsa-miR-183-3p hsa-miR-1912-3p hsa-miR-21-3p hsa-miR-2116-3p hsa-miR-22-3p hsa-miR-26a-2-3p hsa-miR-26b-3p hsa-miR-302a-3p hsa-miR-302b-3p hsa-miR-302d-3p hsa-miR-33a-3p hsa-miR-371a-3p hsa-miR-374a-3p hsa-miR-4307 hsa-miR-488-3p hsa-miR-500a-3p hsa-miR-513a-3p hsa-miR-513c-5p hsa-miR-514b-3p hsa-miR-520d-3p
hsa-miR-524-3p hsa-miR-532-3p hsa-miR-545-3p hsa-miR-548k hsa-miR-548n hsa-miR-561-3p hsa-miR-577 hsa-miR-587 hsa-miR-624-3p hsa-miR-627-5p hsa-miR-93-3p hsa-miR-936
